Organism: Homo sapiens
Source: miEAA, GO Annotations indirect mature

microRNAs (227):
hsa-miR-6808-5p, hsa-miR-193b-5p, hsa-miR-4494, hsa-miR-548ad-5p, hsa-miR-3922-3p, hsa-miR-1910-3p, hsa-miR-6840-3p, hsa-miR-4776-5p, hsa-miR-122-5p, hsa-miR-550b-2-5p, hsa-miR-4772-3p, hsa-miR-4768-3p, hsa-miR-499a-5p, hsa-miR-4685-3p, hsa-miR-5702, hsa-miR-6848-5p, hsa-miR-615-5p, hsa-miR-142-5p, hsa-miR-6737-5p, hsa-miR-548ae-5p, hsa-miR-548ay-5p, hsa-miR-548k, hsa-miR-518c-5p, hsa-miR-5572, hsa-miR-3929,
hsa-miR-378g, hsa-miR-302f, hsa-miR-5008-3p, hsa-miR-548ap-5p, hsa-miR-3652, hsa-miR-6736-3p, hsa-miR-548y, hsa-miR-6740-5p, hsa-miR-4662a-3p, hsa-miR-338-5p, hsa-let-7b-5p, hsa-miR-1827, hsa-miR-559, hsa-miR-4741, hsa-miR-8087, hsa-miR-4781-3p, hsa-miR-548ar-5p, hsa-miR-548i, hsa-miR-4667-3p, hsa-miR-4505, hsa-miR-5007-5p, hsa-miR-4797-5p, hsa-miR-548b-5p, hsa-miR-485-5p, hsa-miR-6841-3p,
hsa-miR-5590-3p, hsa-miR-6787-3p, hsa-miR-23b-5p, hsa-miR-940, hsa-miR-455-3p, hsa-miR-5001-5p, hsa-miR-650, hsa-miR-1304-3p, hsa-miR-5698, hsa-miR-6742-3p, hsa-miR-3160-3p, hsa-miR-4674, hsa-miR-219b-3p, hsa-miR-6819-5p, hsa-miR-10b-3p, hsa-miR-6890-3p, hsa-miR-5194, hsa-miR-7155-5p, hsa-miR-4430, hsa-miR-4260, hsa-miR-502-5p, hsa-miR-1915-5p, hsa-miR-3184-5p, hsa-miR-23a-5p, hsa-miR-548a-5p,
hsa-miR-1246, hsa-miR-4667-5p, hsa-miR-558, hsa-miR-1271-3p, hsa-miR-6516-5p, hsa-miR-4432, hsa-miR-6869-5p, hsa-miR-4675, hsa-miR-4287, hsa-miR-6755-5p, hsa-miR-100-5p, hsa-miR-4722-5p, hsa-miR-7157-3p, hsa-miR-297, hsa-miR-6737-3p, hsa-miR-6734-5p, hsa-miR-5691, hsa-miR-4771, hsa-miR-548am-5p, hsa-miR-326, hsa-miR-548d-5p, hsa-miR-4697-5p, hsa-miR-3677-5p, hsa-miR-6855-3p, hsa-miR-6855-5p,
hsa-miR-711, hsa-miR-4700-5p, hsa-miR-4535, hsa-miR-216a-5p, hsa-miR-6805-3p, hsa-miR-548j-5p, hsa-miR-6887-3p, hsa-miR-6817-3p, hsa-miR-4513, hsa-miR-339-5p, hsa-miR-4279, hsa-miR-4716-5p, hsa-miR-6852-5p, hsa-miR-616-5p, hsa-miR-924, hsa-miR-5190, hsa-miR-218-5p, hsa-miR-550a-5p, hsa-miR-4498, hsa-miR-6829-5p, hsa-miR-3672, hsa-miR-6889-3p, hsa-miR-548au-5p, hsa-miR-4695-5p, hsa-miR-6511a-5p,
hsa-miR-636, hsa-miR-4469, hsa-miR-5692a, hsa-miR-548h-5p, hsa-miR-548w, hsa-miR-1914-3p, hsa-miR-6884-5p, hsa-miR-548ab, hsa-miR-550a-3-5p, hsa-miR-548l, hsa-miR-6832-5p, hsa-miR-486-3p, hsa-miR-193a-5p, hsa-miR-3176, hsa-miR-3135a, hsa-miR-6842-3p, hsa-miR-373-5p, hsa-miR-450a-2-3p, hsa-miR-653-3p, hsa-miR-3135b, hsa-miR-597-3p, hsa-miR-6499-3p, hsa-miR-330-5p, hsa-miR-7159-5p, hsa-miR-7160-5p,
hsa-miR-377-5p, hsa-miR-7113-3p, hsa-miR-197-3p, hsa-miR-3149, hsa-miR-3977, hsa-miR-6864-3p, hsa-miR-5787, hsa-miR-1343-3p, hsa-miR-4666b, hsa-miR-6812-5p, hsa-miR-637, hsa-miR-4478, hsa-miR-4499, hsa-miR-3190-5p, hsa-miR-1587, hsa-miR-6822-3p, hsa-miR-8057, hsa-miR-6881-5p, hsa-miR-423-5p, hsa-miR-26b-5p, hsa-miR-647, hsa-miR-548bb-5p, hsa-miR-6824-3p, hsa-miR-1303, hsa-miR-34a-5p,
hsa-miR-548av-5p, hsa-miR-4492, hsa-miR-3157-5p, hsa-miR-99a-5p, hsa-miR-4487, hsa-miR-378a-5p, hsa-miR-548o-5p, hsa-miR-4488, hsa-miR-431-5p, hsa-miR-8054, hsa-miR-8089, hsa-miR-548ak, hsa-miR-411-5p, hsa-miR-615-3p, hsa-miR-498-5p, hsa-miR-26b-3p, hsa-miR-371b-5p, hsa-miR-4276, hsa-miR-6867-3p, hsa-miR-2467-3p, hsa-miR-6764-3p, hsa-miR-483-5p, hsa-miR-3170, hsa-miR-504-3p, hsa-miR-3065-5p,
hsa-miR-6738-5p, hsa-miR-7704, hsa-miR-3620-5p, hsa-miR-4257, hsa-miR-6783-3p, hsa-miR-762, hsa-miR-5690, hsa-miR-760, hsa-miR-4656, hsa-miR-1237-5p, hsa-miR-548as-5p, hsa-miR-3613-3p, hsa-miR-6846-5p, hsa-miR-5700, hsa-miR-3612, hsa-miR-548c-5p, hsa-miR-939-3p, hsa-miR-4437, hsa-miR-7856-5p, hsa-miR-6893-5p, hsa-miR-6086, hsa-miR-3658, hsa-miR-4649-3p, hsa-miR-555, hsa-miR-665,
hsa-miR-675-3p, hsa-miR-548aq-5p

microRNA set: ethanolamine metabolic process (GO:0006580)
